Organism: Homo sapiens
Source: Harmonizome dataset GO Biological Process Annotations
Set type: biological process
Association: gene-biological process associations from curated gene annotations
Measurement: association by literature curation

Genes (17):
- GNB5 (G protein subunit beta 5)
- AHNAK (AHNAK nucleoprotein)
- PDE4B (phosphodiesterase 4B)
- NOS1AP (nitric oxide synthase 1 adaptor protein)
- CABP1 (calcium binding protein 1)
- CACNB1 (calcium voltage-gated channel auxiliary subunit beta 1)
- CACNB4 (calcium voltage-gated channel auxiliary subunit beta 4)
- SRI (sorcin)
- NPPA (natriuretic peptide A)
- NKX2-5 (NK2 homeobox 5)
- DMD (dystrophin)
- S100A1 (S100 calcium binding protein A1)
- CACNB3 (calcium voltage-gated channel auxiliary subunit beta 3)
- DRD4 (dopamine receptor D4)
- DRD2 (dopamine receptor D2)
- CRHR1 (corticotropin releasing hormone receptor 1)
- CACNB2 (calcium voltage-gated channel auxiliary subunit beta 2)

Gene list: regulation of voltage-gated calcium channel activity
Any process that modulates the frequency, rate or extent of voltage-gated calcium channel activity. (Gene Ontology, GO_1901385)
Link: http://amigo.geneontology.org/amigo/term/GO:1901385
